# TMEM214

Organism: Homo sapiens
Source: miEAA, NPInter mature

microRNAs (55):
hsa-miR-6088, hsa-miR-518a-3p, hsa-miR-4306, hsa-miR-3117-3p, hsa-miR-3126-3p, hsa-miR-1248, hsa-miR-7-2-3p, hsa-miR-4291, hsa-miR-29b-2-5p, hsa-miR-100-3p, hsa-miR-671-3p, hsa-miR-16-1-3p, hsa-miR-2110, hsa-miR-485-3p, hsa-miR-143-3p, hsa-miR-423-3p, hsa-miR-3116, hsa-miR-34a-3p, hsa-miR-3202, hsa-miR-15a-3p, hsa-miR-527, hsa-miR-449b-3p, hsa-miR-218-2-3p, hsa-miR-93-3p, hsa-miR-4770,
hsa-miR-34c-5p, hsa-miR-760, hsa-miR-185-3p, hsa-miR-548o-3p, hsa-miR-670-5p, hsa-miR-424-3p, hsa-miR-574-3p, hsa-miR-20b-3p, hsa-miR-455-3p, hsa-miR-4252, hsa-miR-4271, hsa-miR-195-3p, hsa-miR-449a, hsa-miR-15b-3p, hsa-miR-491-3p, hsa-miR-149-3p, hsa-miR-3199, hsa-miR-106a-3p, hsa-miR-548u, hsa-miR-3120-3p, hsa-miR-532-3p, hsa-miR-3182, hsa-miR-497-3p, hsa-miR-181a-2-3p, hsa-miR-6884-5p,
hsa-miR-106b-3p, hsa-miR-526b-3p, hsa-miR-1321, hsa-miR-519d-3p, hsa-miR-3185
